Disease: Autosomal dominant Charcot-Marie-Tooth disease type 2J
Species: Homo sapiens
Database: Orphanet rare diseases and associated genes
Description: A form of axonal Charcot-Marie-Tooth disease, a peripheral sensorimotor neuropathy, characterized by a relatively late onset, pupillary abnormalities and deafness, in most patients, associated with distal weakness and muscle atrophy.
Identifier: ORPHA:99943
Parent terms: is a Autosomal dominant Charcot-Marie-Tooth disease type 2

Associated genes (1):
- MPZ (myelin protein zero): disease-causing germline mutation(s), PMID:20301462
